intracellular pH reduction
Mus musculus, Gene Ontology annotations

Any process that reduces the internal pH of a cell, corresponding to an increase in hydrogen ion concentration.

Identifier: GO:0051452
Synonyms: cell pH reduction; cellular acidification; reduction of cellular pH; reduction of pH in cell
Parent terms: is a regulation of intracellular pH
Child terms with annotated genes: vacuolar acidification (27); endosomal lumen acidification (4); Golgi lumen acidification (3); phagosome acidification (7)
Aspect: biological process
Evidence codes: IBA biological aspect of ancestor; IDA direct assay; IEA electronic annotation; IMP mutant phenotype; ISO sequence orthology; ISS sequence or structural similarity

Genes annotated directly (11):
- Avp (arginine vasopressin): involved in, ISO; IEA
- Avpr1a (arginine vasopressin receptor 1A): involved in, ISO; IEA
- Avpr1b (arginine vasopressin receptor 1B): involved in, ISO
- Ca2 (carbonic anhydrase 2): acts upstream of or within, IMP (occurs in pyramidal neuron) PMID:23881097
- Ca7 (carbonic anhydrase 7): acts upstream of or within, IMP (occurs in pyramidal neuron) PMID:23881097
- Gphr (golgi pH regulator): involved in, ISS; IBA
- Slc12a5 (solute carrier family 12, member 5): involved in, ISO; IEA
- Tcirg1 (T cell, immune regulator 1, ATPase, H+ transporting, lysosomal V0 protein A3): acts upstream of or within, IMP PMID:23908015
- Tmem87a (transmembrane protein 87A): involved in, ISS; ISO
- Tpcn2 (two pore segment channel 2): involved in, IDA (occurs in melanosome) PMID:27231233; IEA; ISO
- Ttpa (tocopherol (alpha) transfer protein): involved in, ISO

Further genes annotated to more specific terms (39):
Slamf8, Lamp2, Atp6v1b2, Fasl, Snapin, Vma21, Lamp1, Tmem106b, Slc11a1, Atp6v0a1, Rnasek, Rab7, Atp6v0d1, Ppt1, Atp6v1h, Cln5, Atp6v0c, Cln6, Rab20, Atp6v0d2, Atp6ap2, Tmem9, Rab39a, Atp6v1d, Vma22,
Ube3a, Aqp11, Cln3, Slc9a7, Rab38, Vma12, Atp6v0a4, Slc9a8, Slc4a7, Creg1, Atp6v1b1, Grn, Atp6v0a2, Clic4
